Gene set: GOBP_NEGATIVE_REGULATION_OF_TELOMERE_MAINTENANCE_VIA_TELOMERE_LENGTHENING
Species: Mus musculus
Database: MSigDB 2026.2.Mm, GO biological process
Description: negative regulation of telomere maintenance via telomere lengthening
Exact source: GO:1904357

Members (26):
Acd, Ctc1, Dcp2, Ercc4, Exosc10, Gnl3l, Hnrnpa1, Hnrnpu, Mcrs1, Nat10, Parp1, Pif1, Pinx1, Pml, Pot1a, Pot1b, Slx4, Stn1, Ten1, Tent4b, Terf1, Terf2, Tinf2, Tnks, Tnks2,
Trp53
